PD232201
Homo sapiens, Probes & Drugs

Targets (5):
- MAPT (microtubule associated protein tau): biochemical pActivity 4.65
- NPC1 (NPC intracellular cholesterol transporter 1): biochemical pActivity 5.6
- RAB9A (RAB9A, member RAS oncogene family): biochemical pActivity 5.55
- RORC (RAR related orphan receptor C): biochemical pActivity 5.25
- SMN1 (survival of motor neuron 1, telomeric): biochemical pActivity 5.3
